# TGOLN2

Organism: Homo sapiens
Source: Harmonizome dataset Pathway Commons Protein-Protein Interactions
Set type: interacting protein
Association: protein-protein associations from low-throughput or high-throughput protein-protein interaction data
Measurement: association by data aggregation

trans-golgi network protein 2. This gene encodes a type I integral membrane protein that is localized to the trans-Golgi network, a major sorting station for secretory and membrane proteins. The encoded protein cycles between early endosomes and the trans-Golgi network, and may play a role in exocytic vesicle formation. Alternatively spliced transcript variants encoding multiple isoforms have been observed for this gene. [provided by RefSeq, Oct 2011] (NCBI Entrez Gene Database, 10618)

Genes (34):
ABL1, ACBD3, AP1M1, AP1M2, AP2B1, AP2M1, AP3M1, AP4M1, ATG9A, CLTA, CLTC, CRK, DNAJC6, E2F1, FURIN, FYN, GGA3, GRB2, HSPA8, IGF2R, ITGB1, MMP14, NCK1, NCSTN, PIK3R1,
PKMYT1, PLCG1, PPP1R9A, PPP1R9B, PRKD2, SCOC, SYT2, TAF1, UBC

Link: http://www.ncbi.nlm.nih.gov/gene/10618
